# PD167639

Organism: Homo sapiens
Source: Probes & Drugs

Targets (15):
- TUBA1A (tubulin alpha 1a): biochemical pActivity 5.8
- TUBA1B (tubulin alpha 1b): biochemical pActivity 5.7
- TUBA1C (tubulin alpha 1c): biochemical pActivity 5.7
- TUBA3C (tubulin alpha 3c): biochemical pActivity 5.7
- TUBA3E (tubulin alpha 3e): biochemical pActivity 5.7
- TUBA4A (tubulin alpha 4a): biochemical pActivity 5.7
- TUBB (tubulin beta class I): biochemical pActivity 5.7
- TUBB1 (tubulin beta 1 class VI): biochemical pActivity 5.7
- TUBB2A (tubulin beta 2A class IIa): biochemical pActivity 5.7
- TUBB2B (tubulin beta 2B class IIb): biochemical pActivity 5.7
- TUBB3 (tubulin beta 3 class III): biochemical pActivity 5.7
- TUBB4A (tubulin beta 4A class IVa): biochemical pActivity 5.7
- TUBB4B (tubulin beta 4B class IVb): biochemical pActivity 5.7
- TUBB6 (tubulin beta 6 class V): biochemical pActivity 5.7
- TUBB8 (tubulin beta 8 class VIII): biochemical pActivity 5.7
